Breast_Graham05_82genes
Homo sapiens, GeneSigDB

Table 3. Differential Regulation at 48 h na  Not assigned.

Tissue: Breast
Study organism: Human
Platform: Custom cDNA Array
Source paper: PMID 15976005, Table31

Genes (77):
- VCL (vinculin)
- FLOT2 (flotillin 2)
- GMPR (guanosine monophosphate reductase)
- AZGP1 (alpha-2-glycoprotein 1, zinc-binding)
- ALDH7A1 (aldehyde dehydrogenase 7 family member A1)
- PDGFA (platelet derived growth factor subunit A)
- TCEAL1 (transcription elongation factor A like 1)
- PRKAB1 (protein kinase AMP-activated non-catalytic subunit beta 1)
- CA12 (carbonic anhydrase 12)
- CDC42BPA (CDC42 binding protein kinase alpha)
- PIM2 (Pim-2 proto-oncogene, serine/threonine kinase)
- GLUD1 (glutamate dehydrogenase 1)
- VIPR1 (vasoactive intestinal peptide receptor 1)
- FAM135B (family with sequence similarity 135 member B)
- ARID4B (AT-rich interaction domain 4B)
- NUCLEOLIN (nucleolin multifunctional protein)
- PNISR (PNN interacting serine and arginine rich protein)
- ADM (adrenomedullin)
- CKAP4 (cytoskeleton associated protein 4)
- ICAM1 (intercellular adhesion molecule 1)
- CCNG2 (cyclin G2)
- UBE2L6 (ubiquitin conjugating enzyme E2 L6)
- FXYD3 (FXYD domain containing ion transport regulator 3)
- EIF2AK2 (eukaryotic translation initiation factor 2 alpha kinase 2)
- ENDOG (endonuclease G)
- ENPP1 (ectonucleotide pyrophosphatase/phosphodiesterase 1)
- CASR (calcium sensing receptor)
- NFKB1 (nuclear factor kappa B subunit 1)
- GGT1 (gamma-glutamyltransferase 1)
- SCOC (short coiled-coil protein)
- AKTIP (AKT interacting protein)
- EPAS1 (endothelial PAS domain protein 1)
- GRK4 (G protein-coupled receptor kinase 4)
- CDH12 (cadherin 12)
- YPEL1 (yippee like 1)
- PCDHGC3 (protocadherin gamma subfamily C, 3)
- ERBB2 (erb-b2 receptor tyrosine kinase 2)
- PANK3 (pantothenate kinase 3)
- EDN1 (endothelin 1)
- KNTC1 (kinetochore associated 1)
- ID3 (inhibitor of DNA binding 3)
- KRT18 (keratin 18)
- RELB (RELB proto-oncogene, NF-kB subunit)
- PPP1R2 (protein phosphatase 1 regulatory inhibitor subunit 2)
- ODC1 (ornithine decarboxylase 1)
- NHERF1 (NHERF family PDZ scaffold protein 1)
- SDC1 (syndecan 1)
- ALDH1A3 (aldehyde dehydrogenase 1 family member A3)
- ACO1 (aconitase 1)
- ENSA (endosulfine alpha)
- IFI27 (interferon alpha inducible protein 27)
- AL928654.7
- BST2 (bone marrow stromal cell antigen 2)
- GRB2 (growth factor receptor bound protein 2)
- PSMB8 (proteasome 20S subunit beta 8)
- ASS1 (argininosuccinate synthase 1)
- PSG9 (pregnancy specific beta-1-glycoprotein 9)
- AKR1C1 (aldo-keto reductase family 1 member C1)
- RABGAP1L (RAB GTPase activating protein 1 like)
- GPR160 (G protein-coupled receptor 160)
- ABCC5 (ATP binding cassette subfamily C member 5)
- OAS1 (2'-5'-oligoadenylate synthetase 1)
- CITED2 (Cbp/p300 interacting transactivator with ED-rich tail 2)
- PFN2 (profilin 2)
- DDT (D-dopachrome tautomerase)
- LYSET (lysosomal enzyme trafficking factor)
- S100A8 (S100 calcium binding protein A8)
- KYNU (kynureninase)
- ITGB4 (integrin subunit beta 4)
- ST6GALNAC2 (ST6 N-acetylgalactosaminide alpha-2,6-sialyltransferase 2)
- CNPY2 (canopy FGF signaling regulator 2)
- TRIO (trio Rho guanine nucleotide exchange factor)
- EFEMP1 (EGF-like fibulin extracellular matrix protein 1)
- NLRP1 (NLR family pyrin domain containing 1)
- LRRC23 (leucine rich repeat containing 23)
- AP2S1 (adaptor related protein complex 2 subunit sigma 1)
- NPFF (neuropeptide FF-amide peptide precursor)
